GO term: calcium ion transport
Species: Dictyostelium discoideum
Database: Gene Ontology annotations
Description: The directed movement of calcium (Ca) ions into, out of or within a cell, or between cells, by means of some agent such as a transporter or pore.
Identifier: GO:0006816
Synonyms: calcium transport
Parent terms: is a metal ion transport
Child terms with annotated genes: store-operated calcium entry (1); calcium ion transmembrane transport (22)
Aspect: biological process
Evidence codes: IDA direct assay; IEA electronic annotation; IMP mutant phenotype; ISS sequence or structural similarity

Genes annotated directly (7):
- DDB_G0284605 (P-type ATPase): acts upstream of or within, ISS
- CAX1 (DUF307 family protein): acts upstream of or within, ISS PMID:17086450
- patA (P-type ATPase): involved in, IDA PMID:7499325; IDA PMID:9885293
- iplA (Ca2+ channel): acts upstream of or within, IMP PMID:10970875; IMP PMID:17077123 | involved in, IEA
- DDB_G0287825 (hypothetical protein): involved in, IEA
- vatP (vacuolar ATPase proteolipid subunit): involved in, IDA PMID:8838672
- DDB_G0289473 (P-type ATPase): acts upstream of or within, ISS

Further genes annotated to more specific terms (17):
- DDB_G0270160 (hypothetical protein)
- DDB_G0287617 (hypothetical protein)
- p2xA (P2X receptor)
- DDB_G0285587 (hypothetical protein)
- DDB_G0286429 (hypothetical protein)
- DDB_G0281489 (hypothetical protein)
- plc (phosphoinositide-specific phospholipase C)
- DDB_G0278609 (hypothetical protein)
- p2xC (hypothetical protein)
- p2xE (hypothetical protein)
- DDB_G0272999 (polycystin-2-like protein)
- DDB_G0289105 (two-pore calcium channel protein 2)
- DDB_G0275951 (hypothetical protein)
- DDB_G0287331 (hypothetical protein)
- DDB_G0286639 (hypothetical protein)
- p2xB (hypothetical protein)
- p2xD (hypothetical protein)
